Set: Adult Fanconi syndrome
Species: Homo sapiens
Database: Enrichr library DisGeNET
Set type: genes associated with a disease
Resource: https://www.disgenet.org

Genes (28):
COX6B1 OCRL MT-TN COA8 PET100 GPX3 EHHADH HNF4A COX20 TACO1 BCS1L CTSD NBAS IGF2R COX14 LRP2 FASTKD2 SCN7A SCO1 COX10 COA5 SLC34A1 NAGLU COA7 SLC2A2
CTNS MT-TS1 FAH
